Organism: Homo sapiens
Source: Enrichr library Rummagene signatures
Set type: gene sets mined from supplementary tables of open-access papers
Resource: https://rummagene.com/

Labelled up (116):
- ABL1 (ABL proto-oncogene 1, non-receptor tyrosine kinase)
- ACVR1B (activin A receptor type 1B)
- ADCK2 (aarF domain containing kinase 2)
- ALK (ALK receptor tyrosine kinase)
- ATM (ATM serine/threonine kinase)
- AXL (AXL receptor tyrosine kinase)
- BLK (BLK proto-oncogene, Src family tyrosine kinase)
- BMX (BMX non-receptor tyrosine kinase)
- BRAF (B-Raf proto-oncogene, serine/threonine kinase)
- BRSK2 (BR serine/threonine kinase 2)
- C8orf44-SGK3 (C8orf44-SGK3 readthrough)
- CAMK1 (calcium/calmodulin dependent protein kinase I)
- CAMK1D (calcium/calmodulin dependent protein kinase ID)
- CAMKV (CaM kinase like vesicle associated)
- CDC42BPA (CDC42 binding protein kinase alpha)
- CDC7 (cell division cycle 7)
- CDK10 (cyclin dependent kinase 10)
- CDK11A (cyclin dependent kinase 11A)
- CDK11B (cyclin dependent kinase 11B)
- CDK12 (cyclin dependent kinase 12)
- CDK14 (cyclin dependent kinase 14)
- CDK18 (cyclin dependent kinase 18)
- CDK5 (cyclin dependent kinase 5)
- CDK9 (cyclin dependent kinase 9)
- CKM (creatine kinase, M-type)
- CLK3 (CDC like kinase 3)
- CLK4 (CDC like kinase 4)
- CSNK1D (casein kinase 1 delta)
- CSNK1G2 (casein kinase 1 gamma 2)
- DCAKD (dephospho-CoA kinase domain containing)
- DGKB (diacylglycerol kinase beta)
- DYRK1B (dual specificity tyrosine phosphorylation regulated kinase 1B)
- EGFR (epidermal growth factor receptor)
- EPHA2 (EPH receptor A2)
- EPHA4 (EPH receptor A4)
- EPHA5 (EPH receptor A5)
- FER (FER tyrosine kinase)
- FN3KRP (fructosamine 3 kinase related protein)
- FRK (fyn related Src family tyrosine kinase)
- GALK1 (galactokinase 1)
- GALK2 (galactokinase 2)
- GRK1 (G protein-coupled receptor kinase 1)
- GRK5 (G protein-coupled receptor kinase 5)
- GUCY2C (guanylate cyclase 2C)
- HK1 (hexokinase 1)
- IKBKB (inhibitor of nuclear factor kappa B kinase subunit beta)
- ILK (integrin linked kinase)
- IRAK3 (interleukin 1 receptor associated kinase 3)
- ITPKC (inositol-trisphosphate 3-kinase C)
- KSR2 (kinase suppressor of ras 2)
- LYN (LYN proto-oncogene, Src family tyrosine kinase)
- MAP2K4 (mitogen-activated protein kinase kinase 4)
- MAP3K3 (mitogen-activated protein kinase kinase kinase 3)
- MAP3K5 (mitogen-activated protein kinase kinase kinase 5)
- MAP4K2 (mitogen-activated protein kinase kinase kinase kinase 2)
- MAPK11 (mitogen-activated protein kinase 11)
- MAPK14 (mitogen-activated protein kinase 14)
- MAPK9 (mitogen-activated protein kinase 9)
- MAPKAPK3 (MAPK activated protein kinase 3)
- MARK1 (microtubule affinity regulating kinase 1)
- MARK3 (microtubule affinity regulating kinase 3)
- MAST4 (microtubule associated serine/threonine kinase family member 4)
- MELK (maternal embryonic leucine zipper kinase)
- MET (MET proto-oncogene, receptor tyrosine kinase)
- MKNK1 (MAPK interacting serine/threonine kinase 1)
- MRC2 (mannose receptor C-type 2)
- NADK (NAD kinase)
- NME1 (NME/NM23 nucleoside diphosphate kinase 1)
- NME6 (NME/NM23 nucleoside diphosphate kinase 6)
- NRBP1 (nuclear receptor binding protein 1)
- NRK (Nik related kinase)
- NTRK3 (neurotrophic receptor tyrosine kinase 3)
- PACSIN1 (protein kinase C and casein kinase substrate in neurons 1)
- PDK1 (pyruvate dehydrogenase kinase 1)
- PDPK1 (3-phosphoinositide dependent protein kinase 1)
- PDPK2P (3-phosphoinositide dependent protein kinase 2, pseudogene)
- PDXK (pyridoxal kinase)
- PFKFB1 (6-phosphofructo-2-kinase/fructose-2,6-biphosphatase 1)
- PGK1 (phosphoglycerate kinase 1)
- PHKB (phosphorylase kinase regulatory subunit beta)
- PIP5K1A (phosphatidylinositol-4-phosphate 5-kinase type 1 alpha)
- PIP5K1C (phosphatidylinositol-4-phosphate 5-kinase type 1 gamma)
- PKDCC (protein kinase domain containing, cytoplasmic)
- PKN1 (protein kinase N1)
- PMVK (phosphomevalonate kinase)
- PRAG1 (PEAK1 related, kinase-activating pseudokinase 1)
- PRKCD (protein kinase C delta)
- PRKCZ (protein kinase C zeta)
- PRKG2 (protein kinase cGMP-dependent 2)
- PRKX (protein kinase cAMP-dependent X-linked catalytic subunit)
- PRKY (protein kinase Y-linked (pseudogene))
- PTK2 (protein tyrosine kinase 2)
- RAF1 (Raf-1 proto-oncogene, serine/threonine kinase)
- RET (ret proto-oncogene)
- ROS1 (ROS proto-oncogene 1, receptor tyrosine kinase)
- SGK3 (serum/glucocorticoid regulated kinase family member 3)
- SMG1 (SMG1 nonsense mediated mRNA decay associated PI3K related kinase)
- STK16 (serine/threonine kinase 16)
- STK3 (serine/threonine kinase 3)
- STK32B (serine/threonine kinase 32B)
- STK35 (serine/threonine kinase 35)
- STRADA (STE20 related adaptor alpha)
- TGFBR2 (transforming growth factor beta receptor 2)
- TIE1 (tyrosine kinase with immunoglobulin like and EGF like domains 1)
- TK1 (thymidine kinase 1)
- TK2 (thymidine kinase 2)
- TPD52L3 (TPD52 like 3)
- TRPM7 (transient receptor potential cation channel subfamily M member 7)
- TSSK6 (testis specific serine kinase 6)
- TTBK2 (tau tubulin kinase 2)
- UCK2 (uridine-cytidine kinase 2)
- ULK3 (unc-51 like kinase 3)
- VRK1 (VRK serine/threonine kinase 1)
- WNK2 (WNK lysine deficient protein kinase 2)
- WNK3 (WNK lysine deficient protein kinase 3)
- ZAP70 (zeta chain of T cell receptor associated protein kinase 70)

Gene list: PMC5012864-elife-16220-supp2.xlsx-Up Dn 2 shRNAs-Down
Study: PMC5012864
